# GOBP_REGULATION_OF_ERK5_CASCADE

Organism: Mus musculus
Source: MSigDB 2026.2.Mm, GO biological process

regulation of ERK5 cascade

Members (5):
Alkal1, Alkal2, Mapk7, Rac1, Rap1gds1

Exact source: GO:0070376
